Clofibrate
Homo sapiens, Harmonizome dataset CTD Gene-Chemical Interactions

A carboxylic ester that is the ethyl ester of clofibric acid. (Chemical Entities of Biological Interest Ontology, CHEBI_3750)

Link: http://ctdbase.org/detail.go?type=chem&acc=D002994
Set type: chemical
Association: gene-chemical associations by manual literature curation
Measurement: association by literature curation

Genes (206):
A1BG, ABCA1, ABCB11, ABCC3, ABCC4, ABCG2, ACAA2, ACADL, ACADM, ACADS, ACAT1, ACLY, ACO1, ACO2, ACOT1, ACOT2, ACOX1, ACSL1, ACTB, ADSS2, AGT, AKR7A2, ALB, ALDH1L1, ALDH5A1,
AMACR, APOA1, APOB, APOC3, ARG1, ASGR1, ASS1, ATP1A1, ATP2A2, ATP5F1B, ATP5F1C, ATP5PD, ATP5PO, BCKDHA, BCL2, BCL2L1, BDH1, BLVRB, BSG, CASP3, CAT, CAV1, CCL2, CCNA2, CCND2,
CD14, CDK1, CDK4, CES1, CHEK1, COQ3, CP, CPT2, CRAT, CREBBP, CX3CL1, CYP1A2, CYP2E1, DAO, DARS1, DBI, DDAH1, DDX3X, DECR1, DHRS4, DLD, DLST, DPP4, DPYS, ECH1,
ECHS1, EDN1, EGFR, EIF4EBP1, EPHX1, EPHX2, ETFA, ETFDH, FABP1, FADS1, FADS2, FADS3, FAH, FASN, FBP1, FLG, GCG, GCLM, GJB1, GPD1, GSTA4, GSTM1, HADH, HADHA, HADHB,
HELLS, HIBADH, HIF1A, HMGCR, HMGCS2, HSDL2, HSP90AB1, HSPA9, IDH1, IDH3A, IFNG, IL1A, IL1B, IMMT, INS, IREB2, IVL, JUN, LACTB2, LDHA, LEP, LORICRIN, LPL, MAPK1, MAPK3,
MDH1, ME1, MGLL, MMP9, MPST, MTOR, MYB, MYC, MYL12B, NCOA1, NDUFS3, NDUFS8, NDUFV1, NDUFV2, NFE2L2, NFKB1, NNMT, NOS2, NQO1, NR1I2, NR1I3, P4HB, PCCB, PCNA, PCTP,
PCYT2, PGD, PGS1, PHB1, PHEX, PIK3R5, PKLR, PLG, PNP, PNPO, PON1, POR, PPARA, PPARD, PPARG, PRDX2, PRDX3, PSMB7, PSMC4, PTGS2, PYGL, QDPR, QPRT, RELA, RGN,
RIF1, RPS6KB1, RXRA, SCD, SERPINC1, SLC25A4, SLC2A1, SLC9A3, SOD1, SORD, SREBF2, STMN1, SUCLA2, SUCLG2, SULT1E1, TF, TGFB1, TNF, TSHB, TSNAX, TUFM, UGP2, UGT1A1, UGT1A6, UGT1A9,
UOX, UQCRC1, VEGFA, VIM, XDH, YARS1
